Optic Atrophy
Homo sapiens, Harmonizome dataset CTD Gene-Disease Associations

Xref MGI. (Human Disease Ontology, DOID_5723)

Link: http://ctdbase.org/detail.go?type=disease&acc=MESH:D009896
Set type: disease
Association: gene-disease associations by manual literature curation
Measurement: association by literature curation

Genes (13):
NMNAT1, NDUFS3, DNM1L, GSTP1, ABCB1, CDKN1A, CASP3, F2, CAT, BCL2, CYP3A4, MYC, IL6
